DNA synthesis involved in DNA repair
Dictyostelium discoideum, Gene Ontology annotations

Synthesis of DNA that proceeds from the broken 3' single-strand DNA end and uses the homologous intact duplex as the template.

Identifier: GO:0000731
Parent terms: is a DNA biosynthetic process; part of DNA repair
Child terms with annotated genes: DNA synthesis involved in UV-damage excision repair (1)
Aspect: biological process
Evidence codes: IBA biological aspect of ancestor; ISS sequence or structural similarity

Genes annotated directly (2):
- DDB_G0272158 (hypothetical protein): involved in, IBA
- polA1 (DNA polymerase alpha catalytic subunit): acts upstream of or within, ISS | involved in, IBA

Further genes annotated to more specific terms (1):
- DDB_G0294609 (hypothetical protein)
